# MPS IIIC - Sanfilippo syndrome C

Organism: Homo sapiens
Source: Harmonizome dataset Reactome Pathways 2014
Set type: pathway

Genes (121):
HS3ST1, CHPF2, HS3ST2, HAS1, SLC35B2, HS6ST1, B4GALT3, HPSE2, GPC4, B4GALT5, CHST6, CHST11, SLC35D2, KERA, CSPG4, GUSB, CHST2, BGN, GPC6, AGRN, B3GAT2, IDS, HYAL2, ACAN, NDST3,
HAS2, EXT1, CHST3, ARSB, SLC26A1, CHST12, PRELP, GXYLT2, PAPSS1, HS3ST3A1, GNS, SDC3, ST3GAL1, CHSY3, HYAL3, HS3ST4, HPSE, B3GAT3, GXYLT1, SGSH, SLC9A1, ST3GAL3, HS6ST3, B3GNT2, LUM,
LYVE1, CHST9, GPC3, CHST5, CHST1, CHST14, GPC2, STAB2, CHSY1, GLCE, HMMR, CHST13, NDST4, SLC26A2, SDC4, DSE, CSPG5, NDST2, HS2ST1, PAPSS2, HS3ST6, SLC35B3, ST3GAL2, B4GALT4, ABCC5,
SDC1, HS6ST2, CSGALNACT1, FMOD, HS3ST5, UST, HEXB, B4GALT1, DSEL, B3GNT7, SDC2, HS3ST3B1, BCAN, B3GNT3, NAGLU, CHP1, HAS3, B4GALT2, VCAN, IDUA, GPC1, ST3GAL4, CHST7, NDST1, GLB1L,
CD44, B4GALT7, GPC5, EXT2, OGN, NCAN, HYAL1, GLB1, B3GNT4, B3GALT6, B3GNT1, B3GAT1, B4GALT6, DCN, CHST15, CHPF, CSGALNACT2, HEXA, HSPG2, ST3GAL6, OMD
